Mesenchymal progenitor cell, Bone marrow
Mus musculus, CellMarker 2.0

Cell Ontology: CL:0000134
Papers: Cell-specific alterations in Pitx32 regulatory landscape activation caused by the loss of a single enhancer. Nature communications 2021 (PMID 34903763)
Tissue: Bone marrow
Condition: normal

Marker genes (7):
- Alx4 (aristaless-like homeobox 4): experiment (PMID 34903763)
- H1f3 (H1.3 linker histone, cluster member): reported as Hist1h1d; experiment (PMID 34903763)
- Irx5 (Iroquois homeobox 5): experiment (PMID 34903763)
- Shox2 (SHOX homeobox 2): experiment (PMID 34903763)
- Tbx2 (T-box 2): experiment (PMID 34903763)
- Tbx3 (T-box 3): experiment (PMID 34903763)
- Top2a (topoisomerase (DNA) II alpha): experiment (PMID 34903763)
